Organism: Danio rerio
Source: Alliance of Genome Resources disease annotations
Evidence codes: IEA electronic annotation

Associated genes (2):
- stim1a (stromal interaction molecule 1a): implicated via orthology, IEA based on STIM1 (Hsa), Stim1 (Mmu)
- stim1b (stromal interaction molecule 1b): implicated via orthology, IEA based on STIM1 (Hsa), Stim1 (Mmu)

Disease: tubular aggregate myopathy 1
A myopathy that is characterized by the presence of tubular aggregates in myofibrils and has material basis in heterozygous mutation in the STIM1 gene on chromosome 11p15.
Identifier: DOID:0080089
Synonyms: autosomal dominant myotubular myopathy; TAM1
Parent terms: is a autosomal dominant disease; is a Tubular Aggregate Myopathies
